Organism: Mus musculus
Source: Mouse Genome Informatics, Mammalian Phenotype annotations of single-gene genotypes

Genes whose perturbation gives this phenotype (7):
- Capns1 (calpain, small subunit 1): Capns1<tm1Pag>/Capns1<tm1Pag> PMID:10825211
- Dll4 (delta like canonical Notch ligand 4): Dll4<tm1Jrt>/Dll4<tm1Jrt> PMID:15466159
- F2r (coagulation factor II thrombin receptor): F2r<tm1Ajc>/F2r<tm1Ajc> PMID:11533492
- Mef2c (myocyte enhancer factor 2C): Mef2c<tm1Eno>/Mef2c<tm1Eno> PMID:9162005
- Nkx2-5 (NK2 homeobox 5): Nkx2-5<tm1Wehi>/Nkx2-5<tm1Wehi> PMID:7628699
- Ntf3 (neurotrophin 3): Ntf3<tm1Par>/Ntf3<tm1Par> PMID:8841198
- Shox2 (SHOX homeobox 2): Shox2<tm1Acgg>/Shox2<tm1Acgg> PMID:17372176

Phenotype: abnormal sinus venosus morphology
any structural anomaly of the cavity at the caudal end of the embryonic cardiac tube in which the veins from the intra- and extraembryonic circulatory arcs unite; in the adult this becomes the portion of the right atrium known as the sinus of the vena cava
Identifier: MP:0003228
Parent terms: is a abnormal heart development
Child terms with annotated genes: sinus venosus hypoplasia (1)
